MARCKSL1
Homo sapiens, Enrichr library BioPlex 2017

Set type: proteins that physically interact with the named protein or belong to its complex
Resource: http://bioplex.hms.harvard.edu/

Genes (14):
- PPP4R3A (protein phosphatase 4 regulatory subunit 3A)
- NMT1 (N-myristoyltransferase 1)
- SCRN2 (secernin 2)
- NMT2 (N-myristoyltransferase 2)
- RBP4 (retinol binding protein 4)
- ATP6V1D (ATPase H+ transporting V1 subunit D)
- PPP4R2 (protein phosphatase 4 regulatory subunit 2)
- TOP3A (DNA topoisomerase III alpha)
- RMI1 (RecQ mediated genome instability 1)
- ATP11C (ATPase phospholipid transporting 11C (ATP11C blood group))
- ATP6V0A2 (ATPase H+ transporting V0 subunit a2)
- KBTBD7 (kelch repeat and BTB domain containing 7)
- SNX21 (sorting nexin family member 21)
- BCCIP (BRCA2 and CDKN1A interacting protein)
